# T-helper 17 Cell Differentiation

Organism: Homo sapiens
Source: miEAA, TAM Function precursor

microRNAs (19):
- hsa-mir-1-1
- hsa-mir-1-2
- hsa-mir-106a
- hsa-mir-141
- hsa-mir-152
- hsa-mir-155
- hsa-mir-181a-1
- hsa-mir-181a-2
- hsa-mir-20a
- hsa-mir-20b
- hsa-mir-21
- hsa-mir-210
- hsa-mir-214
- hsa-mir-27a
- hsa-mir-27b
- hsa-mir-301a
- hsa-mir-30c-1
- hsa-mir-30c-2
- hsa-mir-93
